# organelle membrane contact site

Organism: Homo sapiens
Source: Harmonizome dataset COMPARTMENTS Curated Protein Localization Evidence Scores
Set type: cellular component
Association: protein-cellular component associations by integrating evidence from manual literature curation
Measurement: association by literature curation

A zone of apposition between the membranes of two organelles, structured by bridging complexes. Membrane contact sites (MCSs) are specialized for communication, including the efficient traffic of small molecules such as Ca2+ ions and lipids, as well as enzyme-substrate interactions. (Gene Ontology, GO_0044232)

Genes (7):
ESYT2, ESYT3, CANX, TOMM20, ZFYVE1, ACSL4, STX17
